# Endothelial cells, Striatal

Organism: Mus musculus
Source: singleCellBase
Tissue: Striatal

Markers, PMID 32681824 (1):
- Slc2a1 (solute carrier family 2 (facilitated glucose transporter), member 1)

Papers: Cell Type-Specific Transcriptomics Reveals that Mutant Huntingtin Leads to Mitochondrial RNA Release and Neuronal Innate Immune Activation
